Organism: Danio rerio
Source: Gene Ontology annotations
Aspect: molecular function
Evidence codes: ISS sequence or structural similarity

Genes annotated directly (1):
- gal (galanin and GMAP prepropeptide): enables, ISS

GO term: type 1 galanin receptor binding
Binding to a type 1 galanin receptor.
Identifier: GO:0031764
Parent terms: is a galanin receptor binding
